# TEBIPENEM

Organism: Homo sapiens
Source: Probes & Drugs

Targets (4):
- BLAC: inhibitor; covalent
- LDTB: inhibitor; covalent
- PBPX: inhibitor; covalent
- PONA: inhibitor; covalent
